Set: MATK human kinase ARCHS4 coexpression
Species: Homo sapiens
Database: Enrichr library ARCHS4 Kinases Coexp
Set type: genes whose expression correlates most with the named gene across public RNA-seq samples
Resource: http://amp.pharm.mssm.edu/archs4

Genes (299):
ZNF830, CILK1, RPL13AP3, RPS21, SUN3, RP11-188I24.1, RPL23AP95, SAXO6, RPL38, AC110615.1, BCL2L14, NICN1, G6PD, RPL29P23, UBE2Q2P2, TP53AIP1, MRPS17P1, MAP2K5, RP11-157F20.1, MLX, CTB-159G17.4, PLAC8, PPP1R37, RPS4XP16, ZNF677,
ANGEL2, DNAJC1, EMG1, HSPB9, HES2, MGMT, FUT2BP, C6orf89, GSDMB, WDR62, APOBEC3D, TZMP1, RPP14, INTS15, TCF25, RP11-597G23.1, ARHGAP42P4, RP11-691N7.6, LBR, PHC1P1, FBXO36, ZNF2, RPS4XP6, JMJD8, SDHAF3,
PPP1R14B, MGC2752, CD2BP2, NMUR1, CELP, BOLA2, AC129778.2, RTKN, CTC-479C5.12, KLRC1, ZNG1F, MED15, SLC19A4P, RP11-475C16.1, RP11-467I20.3, C10orf67, RPL11, RPL5P9, RP11-874G11.1, GALNT10, TOMM20P2, NUBP1, LDAH, LSM8, PLEKHG2,
RP5-1056L3.3, AC016712.2, RPS11P5, CLLU1, RPL10AP6, FAM217B, TPRA1, RP5-1099D15.1, RPS6KA3, CHIC2, KCNAB3, PRDM1, CCDC81, ARHGEF39, UBE2D2, SLA2, ZNF724, TSR2, HERC2P4, PIR, RSRP1, RPS10, MEFV, RP11-632C17__A.1, DOC2A,
TMCC1, FAM117A, SEMA4C, SMYD2, SLC36A2, ZNF321P, ITGB2, LRRC37BP1, CAMK1, FCRL6, RPL3P5, TEX11, RPS28P7, TINF2, VPS51, TVP23A, RPS4XP22, RPS12P5, FAR2P1, MGAT4A, CTC-543D15.1, DUXAP7, THAP6, BTN3A1, ZKSCAN7,
AC019109.1, SLC25A42, AC090498.1, PDHB, AKR7A2, PRKRIP1, SYCP3, TFAM, BCL7A, KCNN1, BNIP3P37, RABGGTA, RNASEK-C17orf49, TCIRG1, RP11-93O17.2, AC006386.1, AC016739.2, RPS7P4, METTL16, VPS4A, ZNF440, MRPL55, RPL23AP43, PTRH1, ZSCAN5A,
SP2, RAB42, TMOD1, TOMM6, FER1L4, RNF7, RP11-592N21.1, GCNA, MORN1, RPL23AP74, ITPRID1, EOLA1, PARL, C12orf57, CTD-2192J16.15, RP11-159H22.1, RPL37P2, CRYL1, GTF2IP1, GNLY, CYP3A43, PARP1P1, MS4A2, AUH, RP11-44D5.1,
RPL27AP5, KIR2DL3, PRSS40A, KCNH6, LRFN3, CCDC102A, SUMO3, SIRT2, PANK2, ANKRD13D, NCKAP5L, DHX16, TRIM61, RP11-864N7.2, LRFN1, COX5B, ACTR3C, IKBKB, RSKR, AC018738.2, RRN3P1, DYRK1B, CCDC74BP1, HNRNPU, TEX2,
NDUFB6, PRAM1, NDUFC2-KCTD14, TFAMP1, FOXD2, KCNA7, PNKP, AC012005.1, ZNF561, DUSP28, OR1AB1P, KIR2DL1, AP002381.2, RP11-483K5.2, RP1-296G17.3, PUS1, DENND4B, IFT46, KIAA2013, RASL10B, RBBP9, CFAP74, TOP1, NOTCH4, STX10,
RP11-100N21.1, DCAF8, SACK1F, LRRC8E, UPF1, TSTD2, PEX3, VPS28, FCGR3A, AC011380.8, TIPE3, RAD9A, AMD1P4, RPS7P10, ZNF90, PHF11, ACTR2, RP11-365F18.3, EYS, TBL3, MTND4P35, SIN3B, CYRIA, BTBD7P1, RPL5P28,
SUN2, RPS7P8, PSMC3IP, KMT5C, ADCK2, KRT18P59, HSPD1P6, C19orf12, IL18RAP, ARHGAP42P5, POLR3K, NGRN, SLC1A6, RP11-214O14.1, PHC1, NLRP12, CIAO3, GPR108, SHC1, ZNF384, ARHGEF28, ZC3H12D, ABCA5, NELFE, METTL26,
S1PR5, EIF2D, PGM5, TMEM68, MTND4P30, STKLD1, CTC-539A10.7, RP11-296A18.5, MTCO3P21, TCP11L2, UTRN, OSR1, TSEN15, PRKX, ZNF524, CCNI, RP11-58E21.1, FBXL15, C6orf136, PRICKLE4, RPL10AP2, RPL15P3, RP11-266I3.1, POLN
